Organism: Homo sapiens
Source: Enrichr library Orphanet Augmented 2021
Set type: genes associated with a disease
Resource: http://www.orphadata.org/

Genes (101):
CDH24, CBX2, RAB23, DAB2IP, PHGDH, GPSM1, AJUBA, RHBDF1, MEX3D, TBC1D16, FASN, FAM171A2, CDC25A, IPO5, KIRREL1, RAC3, LRP4, ANTXR1, CSNK1E, FZD7, LAMB1, CDR2L, MYH10, TEAD3, SCARA3,
SIX5, LARP6, TLCD3A, LRP5, GLIS2, SERPINH1, TEAD4, PLXNA1, ADGRB2, TENM3, MID1, PACSIN3, FLNC, EIF4G1, TICRR, CBARP, GPC1, GLI2, ABL1, FGD1, FAT1, FKBP10, POGLUT2, RCOR2, B4GALT2,
FERMT2, SMO, AMOTL1, IQGAP3, GPR161, RAI14, TEAD2, ANKRD13B, P3H4, STC2, PTK7, CCN1, DLG5, CHST3, TMEM237, CASKIN2, FJX1, TEDC2, ZFTA, RCN1, CNOT12, SYDE1, KIF7, TEAD1, AADAT,
NLGN2, GPR176, DBN1, ENAH, LMNB2, OBSL1, MEX3A, PYCR1, HDLBP, PCGF2, MTCL1, ARHGEF25, MFAP2, NT5DC2, ARHGEF17, P3H3, BCAR1, ARHGAP39, NFATC4, ADAMTS7, AMOTL2, ERCC2, LRP6, MTSS2, RBFOX2,
TUBB3

Gene set: Multiple epiphyseal dysplasia, Al-Gazali type ORPHA:166024
